alpha-L-arabinofuranosidase activity
Xenopus laevis, Gene Ontology annotations

Catalysis of the hydrolysis of terminal non-reducing alpha-L-arabinofuranoside residues in alpha-L-arabinosides.

Identifier: GO:0046556
Synonyms: polysaccharide alpha-L-arabinofuranosidase activity
Parent terms: is a hydrolase activity, hydrolyzing O-glycosyl compounds
Aspect: molecular function
Evidence codes: IEA electronic annotation

Genes annotated directly (1):
- otogl2.L (otogelin L homeolog): enables, IEA
